CENPA (centromere protein A)
Homo sapiens, ChEA3 tissue library, muscle

Content: genes co-expressed with the factor in samples of this tissue

Co-expressed genes (300):
CDCA8, TPX2, KIF2C, PSRC1, BUB1B, CCNB1, SPAG5, CCNA2, CKAP2L, RACGAP1, NCAPG, HJURP, KIF4A, BIRC5, PIMREG, DLGAP5, NCAPD2, DEPDC1B, CDCA2, SKA3, CIP2A, CDC25C, CDC20, CCNB2, BUB1,
KIF23, DBF4, NCAPH, ARHGAP11A, TTK, KIFC1, KIF11, GTSE1, PLK4, PLK1, TRIP13, KIF18A, AURKA, CEP55, SGO2, UBE2C, LMNB1, NUF2, CDCA4, MELK, KIF20A, RRM2, RUMY2, NDC80, CENPO,
KIF15, KIF18B, CDCA3, ESPL1, CENPE, HASPIN, RAD51, CDKN3, FOXM1, CDK1, TOP2A, NDC1, EZH2, TACC3, ECT2, PTTG1, ZNF887P, ORC1, KIF14, MKI67, DEPDC1, FBXO5, ANLN, PAICS, PRC1,
GINS2, PBK, ASPM, SACK1D, BUB3, CDCA5, HMMR, LMNB2, INCENP, CENPU, RUMY3, TROAP, NEK2, RUMY4, NEIL3, RUMY1, KIF20B, POC1A, TUBA1B, XRCC5, SMC2, TK1, SHCBP1, NUSAP1, MTFR2,
WDHD1, SAPCD2, MCM10, CKS2, TYMS, CIT, POLE2, DNA2, MCM6, PRR11, ZWINT, PPIA, STIL, ATAD2, RAD51AP1, UBE2S, DSN1, UHRF1, CLSPN, TMPO, KNSTRN, MIS18A, ILF2, POLQ, APOBEC3B,
KPNA2, MCM7, CENPF, DNMT1, SMC4, CEP72, CENPH, CENPM, RFWD3, PARPBP, KPNB1, CCT8, ARHGAP19, CENPW, CSE1L, GINS1, C18orf54, TIMELESS, ZWILCH, AURKB, SAE1, NCAPG2, MASTL, TICRR, TEDC2,
VRK1, GINS4, CDC6, WDR76, RAD18, ERCC6L, MAD2L1, RAD54L, SUPT16H, MCM4, MSH2, SRSF3, DCLRE1B, MCM2, ARL6IP1, NCAPD3, SRSF7, KNL1, CCT6A, MCM5, SLBP, DSCC1, GMNN, RNASEH2A, CCNF,
SNRNP40, AC243687.1, ASF1B, E2F1, RAD54B, ODF2, DDX39A, NUP188, DHX9, RFC4, RAN, CENPK, XRCC6, CENPI, CDC45, FANCG, BLM, CHEK1, RCC2, RRM1, NUP85, SET, RP11-564D11.3, FEN1, HELLS,
TCP1, GGH, TRAIP, POLD1, H2AX, CDCA7, TDP1, RUVBL1, MSH6, CCT5, EME1, FANCB, PKMYT1, ANP32E, MYBL2, CCT4, UBE2T, RP11-424C20.2, TUBB4B, H2AZ1, PRIM1, CKAP2, RFC3, BORA, GMPS,
XPO5, NEMP1, ZNF367, TUBB, HMGB2, YWHAQ, HNRNPK, TRIM59, SGO1, HDAC2, DTL, SRSF1, JPT2, PRPSAP2, KIF22, TOPBP1, HNRNPC, PRPF4, PCNA, FANCA, CCT3, CCDC138, CPSF3, SPC24, NSD2,
CNOT9, ACTL6A, NASP, PASK, IQGAP3, NONO, NRAS, CAPZA1, PTBP1, GPRIN1, NOLC1, CDC23, RECQL4, CSTF2, TOE1, CCNE2, CAD, CDK2, SKA2, NUP107, ABCE1, EXOSC9, FSD1, LRR1, NUP205,
GART, SKP2, SF3B3, CNIH2, CTD-2116N17.1, BRIP1, SNRPB, LIG1, DNAJC9, DDX12P, EIF4A1, NUCLEOLIN, MTA2, PTMA, NUP93, PPT1, C5orf34, HROB, TMSB15A, RCC1, RBBP8, CKS1B, RFC2, MCM3, HNRNPL
